GO term: negative regulation of very-low-density lipoprotein particle clearance
Species: Rattus norvegicus
Database: Gene Ontology annotations
Description: Any process that decreases the rate, frequency or extent of very-low-density lipoprotein particle clearance. Very-low-density lipoprotein particle clearance is the process in which a very-low-density lipoprotein particle is removed from the blood via receptor-mediated endocytosis and its constituent parts degraded.
Identifier: GO:0010916
Synonyms: negative regulation of VLDL clearance; negative regulation of VLDL particle clearance
Parent terms: is a regulation of very-low-density lipoprotein particle clearance; is a negative regulation of lipoprotein particle clearance
Regulates: negatively regulates very-low-density lipoprotein particle clearance
Aspect: biological process
Evidence codes: IBA biological aspect of ancestor; IEA electronic annotation; ISO sequence orthology

Genes annotated directly (4):
- Apoc1 (apolipoprotein C1): involved in, IBA; ISO
- Apoc2 (apolipoprotein C2): involved in, ISO
- Apoc3 (apolipoprotein C3): involved in, IBA; ISO
- Lrpap1 (LDL receptor related protein associated protein 1): involved in, IBA; IEA; ISO
